Organism: Caenorhabditis elegans
Source: Gene Ontology annotations
Aspect: molecular function
Evidence codes: ISS sequence or structural similarity

Genes annotated directly (1):
- wapl-1 (WAPL domain-containing protein;Wings apart-like protein homolog 1): enables, ISS PMID:18202360

GO term: ATP-dependent protein-DNA unloader activity
Facilitating the removal of a protein or protein complex from a DNA molecule driven by ATP hydrolysis. This can be achieved for example by introducing non-canonical DNA structures or generating torque to directly inhibit a protein-DNA binding interaction.
Identifier: GO:0140083
Synonyms: ATP-dependent protein-DNA unloading activity; protein-DNA unloading ATPase activity
Parent terms: is a ATP-dependent activity, acting on DNA
